FLT1 human kinase ARCHS4 coexpression
Homo sapiens, Enrichr library ARCHS4 Kinases Coexp

Set type: genes whose expression correlates most with the named gene across public RNA-seq samples
Resource: http://amp.pharm.mssm.edu/archs4

Genes (299):
AC079753.4, AC255361.1, ACVRL1, ADAM10, ADAM12, ADAMTS1, ADAMTS9, ADCY4, ADGRF5, ADGRL2, ADGRL4, ADRB3, AFAP1L1, ANKLE1, APLN, APLNR, APOLD1, ARHGAP28, ARHGAP29, ARHGAP31, ARHGAP42, ARHGEF12, ARHGEF15, BAG6, BCAT1,
BCL6B, BEST1, BGN, BMPER, BMPR2, C10orf53, CALCRL, CCN5, CD34, CD9, CD93, CDH13, CDH5, CDK15, CDK17, CEMIP2, CGNL1, CLDN5, CLEC14A, COBLL1, COL15A1, COL4A1, COL4A2, CRIM1, CSF3,
CSH1, CSH2, CSHL1, CTD-2561J22.2, CXCL1, CXCL2, CYCSP38, CYP19A1, DCBLD1, DEGS1, DGKA, DIAPH2, DIPK2B, DLC1, DLL4, DOCK1, DOCK4, DOCK6, DOCK9, DYRK4, ECSCR, EFCAB14, EFNB2, EGFL7, EMCN,
ENPP1, EOGT, EPAS1, ERVV-2, ESAM, ESM1, EXOC3L1, EXOC3L2, EXOC3L4, F11R, F2RL2, FAM120C, FAM124B, FAM180B, FAR2, FBLIM1, FCN3, FERMT2, FGD5, FLI1, FLT4, FNDC3B, FOXI2, FSHR, FZD4,
GABRB2, GABRE, GALNT18, GAPDHP59, GARRE1, GDPD5, GH2, GIPC3, GJA1, GJA4, GJA5, GLP1R, GNA14, GNG11, GPR158, GPR4, GPR78, GRK5, HECW2, HEY1, HEY2, HMOX1, HSD3B1, HSPA12B, HSPG2,
HYAL2, IFNGR1, IL33, IL6ST, INSR, ITGA1, ITGA5, ITGA9, ITM2A, ITPRIPL2, JAM3, JCAD, KANK3, KASH5, KIF26A, KIF4B, KLHL3, KLHL32, KPNA4, LAMA4, LAMB1, LAMC1, LDB2, LIFR, LIMCH1,
LIMS4, LIPG, LPL, LRRC32, LRRC4, LRRC74B, LUZP1, LY6G6E, LYVE1, MARCHF3, MC2R, MCAM, MECOM, MMRN2, MS4A2, MTAP, MTND6P5, MTUS1, MYCT1, N4BP3, NAALAD2, NFAT5, NHSL2, NID1, NID2,
NLRP11, NMRK1, NOS3, NOTCH4, NR2E1, NRP1, NUP98, OIT3, OPN5, PALM2AKAP2, PAPPA, PAPPA2, PCDH1, PCDH12, PDGFB, PDZD2, PEAR1, PECAM1, PGF, PHACTR2, PHACTR2P1, PKIG, PLEKHG1, PLK2, PLVAP,
PLXND1, PODXL, PPEF1, PPFIBP1, PPFIBP2, PPP1R1C, PRCP, PRDM6, PREX2, PRICKLE1, PRND, PROCR, PSG1, PSG11, PSG3, PSG6, PSG7, PSG8, PSG9, PTCHD4, PTPRB, PTPRG, PTPRM, PXDN, QRSL1P1,
RAI14, RALB, RAMP2, RANP8, RAP2B, RAPGEF5, RAPH1, RASGRP3, RASIP1, RASSF8, RD3, RDX, RHOJ, RNF217, ROBO4, RP1-130L23.1, RP11-12A20.6, RP11-12A20.7, RP11-244K5.6, RP11-574E24.3, RP3-393P12.1, RP4-576H24.2, RP4-800M22.4, RPS6KL1, SASH1,
SCARF1, SDCBP, SEC14L1, SELE, SEMA4C, SERPINE1, SERPINH1, SH2B3, SHANK3, SHE, SHISAL2A, SHROOM4, SIPA1L2, SLC16A1, SLC30A7, SLC35F1, SLC39A10, SLC4A5, SMAGP, SMCO4, SMTN, SNRK, SOX17, SOX18, SOX7,
SP6, SPATA2P1, SPTBN1, SSX7, ST6GALNAC3, STC1, SVEP1, SYT2, TAC4, TEK, TFAP4, TFPI, TGFBR2, THSD1, TIE1, TJP1, TM4SF18, TMEM255B, TNFRSF13C, TREML2, UNC5B, VWF, WWTR1, YES1
